microRNA set: GO0003785 actin monomer binding
Species: Homo sapiens
Database: miEAA, miRWalk GO mature

microRNAs (36):
hsa-let-7b-5p hsa-miR-1-3p hsa-miR-103a-3p hsa-miR-10a-5p hsa-miR-125b-5p hsa-miR-126-3p hsa-miR-130b-3p hsa-miR-140-3p hsa-miR-149-5p hsa-miR-155-5p hsa-miR-16-5p hsa-miR-182-5p hsa-miR-183-5p hsa-miR-186-5p hsa-miR-192-5p hsa-miR-193b-3p hsa-miR-203a-3p hsa-miR-205-5p hsa-miR-21-5p hsa-miR-215-5p hsa-miR-27a-3p hsa-miR-29a-3p hsa-miR-30a-5p hsa-miR-30c-5p hsa-miR-31-5p
hsa-miR-335-5p hsa-miR-339-5p hsa-miR-33a-5p hsa-miR-342-3p hsa-miR-365a-3p hsa-miR-484 hsa-miR-877-3p hsa-miR-92a-3p hsa-miR-93-5p hsa-miR-96-5p hsa-miR-99a-5p
